Organism: Xenopus tropicalis
Source: Alliance of Genome Resources disease annotations
Evidence codes: IEA electronic annotation

Associated genes (1):
- nexn (nexilin F-actin binding protein): implicated via orthology, IEA based on NEXN (Hsa), Nexn (Mmu)

Disease: dilated cardiomyopathy 1CC
A dilated cardiomyopathy that has material basis in mutation in the NEXN gene on chromosome 1p31.1.
Identifier: DOID:0110424
Synonyms: CMD1CC
Parent terms: is a autosomal dominant disease; is a dilated cardiomyopathy
